Disease: retinitis pigmentosa 83
Species: Xenopus laevis
Database: Alliance of Genome Resources disease annotations
Description: A retinitis pigmentosa characterized by onset of night blindness in the first decade of life, decreased central vision in the second decade of life, and retinal degeneration that has material basis in heterozygous mutation in ARL3 on chromosome 10q24.32.
Identifier: DOID:0112140
Synonyms: RP83
Parent terms: is a autosomal dominant disease; is a retinitis pigmentosa
Evidence codes: IEA electronic annotation

Associated genes (3):
- arl3.L (ARF like GTPase 3 L homeolog): implicated via orthology, IEA based on ARL3 (Hsa)
- arl3.S (ARF like GTPase 3 S homeolog): implicated via orthology, IEA based on ARL3 (Hsa)
- arl3l2.L (ADP-ribosylation factor-like 3, like 2 L homeolog): implicated via orthology, IEA based on ARL3 (Hsa)
